Organism: Homo sapiens
Source: TFLink, small- and large-scale evidence (part 2 of 4)

Targets, continued:
EFR3A, EFR3B, EFTUD2, EGF, EGFL7, EGFL8, EGLN2, EGLN3, EGR1, EGR2, EGR4, EHBP1, EHBP1L1, EHD1, EHD2, EHD3, EHD4, EHHADH, EHMT1, EHMT2, EI24, EID1, EID2B, EIF1, EIF1AD,
EIF1AX, EIF1B, EIF2A, EIF2AK1, EIF2AK2, EIF2AK3, EIF2AK4, EIF2B1, EIF2B2, EIF2B3, EIF2B4, EIF2B5, EIF2D, EIF2S1, EIF2S3, EIF3A, EIF3B, EIF3D, EIF3E, EIF3F, EIF3G, EIF3H, EIF3J, EIF3K, EIF3L,
EIF3M, EIF4A1, EIF4A2, EIF4A3, EIF4B, EIF4E, EIF4E2, EIF4E3, EIF4EBP1, EIF4EBP2, EIF4EBP3, EIF4ENIF1, EIF4G1, EIF4G2, EIF4G3, EIF4H, EIF5, EIF5A, EIF5A2, EIF5B, EIF6, EIPR1, ELAC1, ELAC2, ELAPOR2,
ELAVL1, ELF1, ELF2, ELF3, ELF4, ELK1, ELK4, ELL, ELL2, ELL3, ELMO2, ELMO3, ELMOD1, ELMOD2, ELMOD3, ELOA, ELOB, ELOC, ELOF1, ELOVL1, ELOVL2, ELOVL3, ELOVL4, ELOVL5, ELOVL6,
ELOVL7, ELP1, ELP2, ELP3, ELP4, ELP5, ELP6, EMC1, EMC10, EMC2, EMC3, EMC6, EMC7, EMC8, EMC9, EMD, EME1, EME2, EMG1, EMID1, EMILIN1, EMILIN2, EML1, EML2, EML3,
EML4, EML5, EML6, EMP2, EMP3, EMSY, EMX1, EN1, ENAH, ENC1, ENDOD1, ENDOG, ENDOV, ENG, ENGASE, ENHO, ENKD1, ENKUR, ENO1, ENO2, ENO3, ENOPH1, ENOSF1, ENOX2, ENPP2,
ENPP3, ENPP4, ENSA, ENTPD2, ENTPD3, ENTPD4, ENTPD5, ENTPD6, ENTPD7, ENTPD8, ENTR1, ENTREP3, ENY2, EOGT, EOLA1, EOLA2, EOMES, EP300, EP400, EP400P1, EPAS1, EPB41, EPB41L2, EPB41L3, EPB41L4B,
EPB41L5, EPC1, EPC2, EPCAM, EPDR1, EPG5, EPHA10, EPHA2, EPHA3, EPHB3, EPHB4, EPHB6, EPHX1, EPHX2, EPM2A, EPM2AIP1, EPN1, EPN2, EPO, EPOR, EPPK1, EPRS1, EPS15, EPS15L1, EPS8,
EPS8L1, EPS8L2, ERAL1, ERAP1, ERBB2, ERBB3, ERBIN, ERC1, ERCC1, ERCC2, ERCC3, ERCC4, ERCC5, ERCC6, ERCC6L, ERCC6L2, ERCC8, EREG, ERF, ERFE, ERG28, ERGIC1, ERGIC2, ERGIC3, ERH,
ERI1, ERI2, ERI3, ERICH1, ERICH6, ERLEC1, ERLIN1, ERLIN2, ERLN, ERMAP, ERMARD, ERMP1, ERN1, ERO1A, ERO1B, ERP44, ERRFI1, ERVK3-1, ESAM, ESCO1, ESCO2, ESD, ESF1, ESPL1, ESPN,
ESPNL, ESR2, ESRP1, ESRP2, ESRRA, ESS2, ESYT1, ESYT2, ESYT3, ETAA1, ETF1, ETFA, ETFB, ETFBKMT, ETFDH, ETFRF1, ETHE1, ETNK1, ETNK2, ETNPPL, ETS1, ETS2, ETV1, ETV2, ETV3,
ETV4, ETV5, ETV6, ETV7, EVA1A, EVA1B, EVA1C, EVC, EVI5, EVI5L, EVL, EVPL, EWSR1, EXD1, EXD2, EXD3, EXO1, EXO5, EXOC1, EXOC1L, EXOC2, EXOC3, EXOC3L2, EXOC3L4, EXOC4,
EXOC5, EXOC6, EXOC6B, EXOC7, EXOC8, EXOG, EXOSC1, EXOSC10, EXOSC2, EXOSC3, EXOSC4, EXOSC5, EXOSC6, EXOSC7, EXOSC8, EXOSC9, EXT1, EXT2, EXTL2, EXTL3, EYA1, EYA3, EZH1, EZH2, EZR,
F10, F11R, F12, F2, F2R, F2RL1, F3, F7, F8, FA2H, FAABTP, FAAH, FAAP100, FAAP20, FAAP24, FABP1, FABP3, FABP5, FADD, FADS1, FADS2, FADS3, FADS6, FAF1, FAF2,
FAH, FAHD1, FAHD2A, FAHD2B, FAIM, FAM107B, FAM110A, FAM110B, FAM111A, FAM111B, FAM114A1, FAM114A2, FAM117A, FAM117B, FAM120A, FAM120AOS, FAM120B, FAM120C, FAM124B, FAM131A, FAM131C, FAM133B, FAM135A, FAM13A, FAM13B,
FAM149B1, FAM151B, FAM161A, FAM161B, FAM162A, FAM167A, FAM168A, FAM168B, FAM169A, FAM171A2, FAM171B, FAM174A, FAM174B, FAM174C, FAM177A1, FAM181A, FAM181B, FAM182B, FAM184A, FAM185A, FAM187A, FAM193A, FAM193B, FAM199X, FAM204A,
FAM20A, FAM20C, FAM216A, FAM217B, FAM218A, FAM219A, FAM219B, FAM220A, FAM221B, FAM222A, FAM222B, FAM227A, FAM227B, FAM228B, FAM229A, FAM229B, FAM234A, FAM234B, FAM237B, FAM241A, FAM241B, FAM24B, FAM32A, FAM3A, FAM3B,
FAM3C, FAM43A, FAM43B, FAM47E, FAM50A, FAM53A, FAM53B, FAM53C, FAM76A, FAM76B, FAM78A, FAM81A, FAM86B1, FAM86B2, FAM86C1P, FAM89A, FAM89B, FAM8A1, FAM90A1, FAM91A1, FAN1, FANCA, FANCB, FANCC, FANCD2,
FANCE, FANCG, FANCI, FANCL, FANCM, FANK1, FAR1, FARP1, FARP2, FARS2, FARSA, FAS, FASN, FASTK, FASTKD1, FASTKD2, FASTKD3, FASTKD4, FASTKD5, FAT1, FAU, FAXDC2, FBF1, FBH1, FBL,
FBLIM1, FBLN1, FBLN7, FBN1, FBN3, FBRS, FBRSL1, FBXL12, FBXL13, FBXL14, FBXL15, FBXL16, FBXL17, FBXL18, FBXL19, FBXL2, FBXL20, FBXL22, FBXL3, FBXL4, FBXL5, FBXL6, FBXL8, FBXL9P, FBXO10,
FBXO11, FBXO15, FBXO17, FBXO2, FBXO21, FBXO22, FBXO24, FBXO25, FBXO27, FBXO28, FBXO3, FBXO30, FBXO31, FBXO32, FBXO33, FBXO34, FBXO36, FBXO38, FBXO4, FBXO41, FBXO42, FBXO43, FBXO44, FBXO45, FBXO46,
FBXO48, FBXO5, FBXO6, FBXO7, FBXO8, FBXO9, FBXW11, FBXW2, FBXW4, FBXW5, FBXW7, FBXW8, FBXW9, FCER1G, FCER2, FCF1, FCGRT, FCHO1, FCHO2, FCHSD1, FCHSD2, FCSK, FDFT1, FDPS, FDX2,
FDXACB1, FDXR, FECH, FEM1B, FEN1, FER, FERMT1, FERMT2, FERMT3, FERRY3, FES, FEV, FEZ2, FGD1, FGD4, FGD6, FGF11, FGF13, FGF2, FGF20, FGF5, FGF9, FGFR1, FGFR1OP2, FGFR2,
FGFR3, FGFR4, FGFRL1, FGG, FGGY, FGL1, FH, FHDC1, FHIP1A, FHIP1B, FHIP2A, FHIP2B, FHIT, FHL2, FHL3, FHOD1, FIBP, FICD, FIG4, FIGN, FIGNL1, FILIP1L, FIP1L1, FIRRM, FIS1,
FITM2, FIZ1, FKBP10, FKBP11, FKBP14, FKBP15, FKBP1A, FKBP1B, FKBP2, FKBP3, FKBP4, FKBP5, FKBP7, FKBP8, FKBP9, FKRP, FKTN, FLAD1, FLCN, FLI1, FLII, FLNA, FLNB, FLOT1, FLOT2,
FLT3LG, FLVCR1, FLVCR2, FLYWCH1, FLYWCH2, FMC1, FMNL2, FMNL3, FMO5, FMR1, FMR1NB, FN1, FN3K, FN3KRP, FNBP1, FNBP1L, FNBP4, FNDC11, FNDC3A, FNDC3B, FNDC4, FNIP1, FNIP2, FNTA, FNTB,
FOCAD, FOS, FOSB, FOSL1, FOSL2, FOXA1, FOXA2, FOXA3, FOXD1, FOXD3, FOXH1, FOXJ2, FOXJ3, FOXK1, FOXK2, FOXL2, FOXL2NB, FOXM1, FOXN2, FOXN3, FOXO1, FOXO3, FOXO4, FOXO6, FOXP1,
FOXP2, FOXP4, FOXQ1, FOXRED1, FOXRED2, FPGS, FPGT, FRA10AC1, FRAS1, FRAT1, FRAT2, FREM1, FRG1, FRK, FRMD3, FRMD4A, FRMD4B, FRMD5, FRMD6, FRMD8, FRRS1, FRS2, FRS3, FRY, FRYL,
FRZB, FSAF1, FSBP, FSCN1, FSD1, FSD1L, FSIP1, FST, FSTL3, FTCD, FTCDNL1, FTH1, FTL, FTO, FTSJ1, FTSJ3, FUBP1, FUBP3, FUCA1, FUCA2, FUNDC1, FUNDC2, FUOM, FURIN, FUS,
FUT4, FUT5, FUT8, FUZ, FXN, FXR2, FXYD1, FXYD4, FXYD5, FXYD7, FYB2, FYCO1, FYN, FYRD1, FYTTD1, FZD1, FZD2, FZD3, FZD4, FZD5, FZD6, FZD7, FZD8, FZD9, FZR1,
G0S2, G2E3, G3BP1, G3BP2, G6PC3, G6PD, GAA, GAB1, GAB2, GAB3, GABARAP, GABARAPL1, GABARAPL2, GABBR1, GABPA, GABPB1, GABPB2, GABRE, GABRQ, GAD1, GADD45A, GADD45B, GADD45G, GADD45GIP1, GAK,
GAL, GAL3ST1, GALC, GALE, GALK1, GALK2, GALM, GALNS, GALNT1, GALNT10, GALNT11, GALNT12, GALNT13, GALNT2, GALNT3, GALNT4, GALNT5, GALNT6, GALT, GAMT, GAN, GANAB, GANC, GAPDH, GAPVD1,
GAR1, GAREM1, GAREM2, GARIN5A, GARNL3, GARRE1, GARS1, GART, GAS2, GAS2L1, GAS2L3, GATA1, GATA2, GATA3, GATA4, GATA5, GATA6, GATAD2A, GATAD2B, GATB, GATC, GATD1, GATD3, GATD3B, GATM,
GBA1, GBA2, GBF1, GBGT1, GCA, GCAT, GCC1, GCC2, GCDH, GCFC2, GCH1, GCHFR, GCK, GCLC, GCLM, GCN1, GCNT2, GCSH, GDAP2, GDE1, GDF11, GDF15, GDF5, GDF7, GDF9,
GDI1, GDI2, GDNF, GDPD5, GDPGP1, GEM, GEMIN4, GEMIN5, GEMIN6, GEMIN7, GEMIN8, GEN1, GET1, GET3, GET4, GFER, GFI1, GFI1B, GFM1, GFM2, GFOD1, GFOD2, GFPT1, GFPT2, GFUS,
GGA1, GGA2, GGA3, GGACT, GGCT, GGCX, GGH, GGNBP2, GGPS1, GGT1, GGT6, GGT7, GHDC, GID4, GID8, GIGYF1, GIGYF2, GIN1, GINM1, GINS1, GINS2, GINS3, GINS4, GIPC1, GIPC2,
GIPR, GIT1, GIT2, GJA3, GJB1, GJC2, GJC3, GK, GK5, GKAP1, GLA, GLB1, GLB1L, GLCCI1, GLCE, GLDC, GLE1, GLG1, GLI1, GLI4, GLIPR1, GLIS2, GLMN, GLMP, GLO1,
GLOD4, GLRB, GLRX, GLRX2, GLRX3, GLRX5, GLS, GLS2, GLT8D1, GLT8D2, GLTP, GLUD1, GLUL, GLYCTK, GLYR1, GMCL1, GMDS, GMEB1, GMEB2, GMFB, GMFG, GMIP, GMNC, GMNN, GMPPA,
GMPPB, GMPR, GMPR2, GMPS, GNA11, GNA12, GNA13, GNAI2, GNAI3, GNAQ, GNAS, GNAT2, GNAZ, GNB1, GNB1L, GNB2, GNB3, GNB5, GNE, GNG3, GNG4, GNG5, GNG7, GNL1, GNL2,
GNL3, GNL3L, GNMT, GNPAT, GNPDA1, GNPDA2, GNPNAT1, GNPTAB, GNPTG, GNS, GOLGA1, GOLGA2, GOLGA3, GOLGA4, GOLGA5, GOLGA7, GOLGA8A, GOLGA8B, GOLGB1, GOLIM4, GOLM1, GOLM2, GOLPH3, GOLT1B, GON4L,
GON7, GOPC, GORAB, GORASP1, GORASP2, GOSR1, GOSR2, GOT1, GOT2, GP6, GPAA1, GPALPP1, GPAM, GPANK1, GPAT3, GPAT4, GPATCH11, GPATCH2L, GPATCH3, GPATCH4, GPATCH8, GPBP1, GPBP1L1, GPC1, GPC2,
GPC3, GPC5, GPCPD1, GPD1, GPD1L, GPER1, GPHN, GPHRA, GPHRB, GPI, GPKOW, GPLD1, GPN1, GPN2, GPN3, GPR107, GPR108, GPR137, GPR137B, GPR137C, GPR155, GPR156, GPR157, GPR160, GPR176,
GPR180, GPR19, GPR21, GPR3, GPR35, GPR37, GPR39, GPR83, GPR85, GPRC5A, GPRC5C, GPS1, GPS2, GPSM1, GPSM2, GPSM3, GPT, GPT2, GPX1, GPX3, GPX4, GPX7, GRAMD1A, GRAMD1C, GRAMD2A,
GRAMD2B, GRB10, GRB14, GRB2, GRB7, GREB1, GRHL1, GRHPR, GRIN1, GRIN3B, GRINA, GRIP1, GRIPAP1, GRK3, GRK4, GRK5, GRK6, GRM2, GRM4, GRM8, GRN, GRPEL1, GRPEL2, GRSF1, GRTP1,
GRWD1, GSAP, GSDMA, GSDMB, GSDMD, GSDME, GSE1, GSK3A, GSK3B, GSKIP, GSN, GSPT1, GSPT2, GSR, GSS, GSTA4, GSTCD, GSTK1, GSTM2, GSTM3, GSTM4, GSTO1, GSTO2, GSTP1, GSTT4,
GSTZ1, GTF2A1, GTF2A2, GTF2B, GTF2E1, GTF2E2, GTF2F1, GTF2F2, GTF2H1, GTF2H2C, GTF2H3, GTF2H4, GTF2H5, GTF2I, GTF2IRD1, GTF2IRD2, GTF2IRD2B, GTF3A, GTF3C1, GTF3C2, GTF3C3, GTF3C4, GTF3C5, GTF3C6, GTPBP1,
GTPBP10, GTPBP2, GTPBP3, GTPBP4, GTPBP6, GTPBP8, GTSE1, GTSF1, GUCD1, GUCY1A1, GUF1, GUK1, GULP1, GUSB, GVQW3, GXYLT1, GXYLT2, GYG1, GYG2, GYPC, GYS1, GZF1, GZMM, H1-10, H1-2,
H1-4, H1-5, H2AC11, H2AC12, H2AC20, H2AC21, H2AC4, H2AC6, H2AC7, H2AX, H2AZ1, H2AZ2, H2BC11, H2BC12, H2BC13, H2BC14, H2BC15, H2BC17, H2BC18, H2BC21, H2BC26, H2BC3, H2BC4, H2BC5, H3-3A,
H3C1, H4C1, H6PD, HAAO, HABP4, HACD1, HACD2, HACD3, HACE1, HACL1, HACL2, HADH, HADHA, HADHB, HAGH, HAND2, HAP1, HAPLN1, HAPSTR1, HARBI1, HARS1, HARS2, HAS3, HASPIN, HAT1,
HAUS1, HAUS2, HAUS3, HAUS4, HAUS5, HAUS6, HAUS7, HAUS8, HAX1, HBE1, HBEGF, HBG2, HBM, HBP1, HBQ1, HBS1L, HCCS, HCFC1, HCFC1R1, HCFC2, HCLS1, HCN3, HDAC1, HDAC10, HDAC11,
HDAC2, HDAC3, HDAC4, HDAC5, HDAC6, HDAC7, HDAC8, HDAC9, HDDC3, HDGF, HDGFL2, HDGFL3, HDHD2, HDHD3, HDHD5, HDIP1, HDLBP, HDX, HEATR1, HEATR3, HEATR5A, HEATR5B, HEATR6, HEBP1, HEBP2,
HECA, HECTD1, HECTD2, HECTD3, HECTD4, HEG1, HELB, HELLS, HELQ, HELZ, HELZ2, HEMK1, HEMK2, HERC1, HERC3, HERC4, HERC6, HERPUD1, HERPUD2, HES1, HES2, HES4, HES6, HEXA, HEXB,
HEXD, HEXIM1, HEXIM2, HEY1, HEY2, HEYL, HFE, HGFAC, HGH1, HGS, HHAT, HHEX, HIBADH, HIBCH, HIC2, HID1, HIF1A, HIF1AN, HIGD1A, HIGD2A, HIGD2B, HIKESHI, HILPDA, HINFP, HINT1,
HINT2, HINT3, HIP1, HIP1R, HIPK1, HIPK2, HIPK3, HIRA, HIRIP3, HIVEP1, HIVEP2, HIVEP3, HJURP, HK1, HK2, HLA-A, HLA-B, HLA-C, HLA-DMA, HLCS, HLF, HLTF, HLX, HM13, HMBOX1,
HMBS, HMCES, HMG20A, HMG20B, HMGA1, HMGA2, HMGB1, HMGB2, HMGB3, HMGCL, HMGCR, HMGCS1, HMGN1, HMGN2, HMGN3, HMGN4, HMGXB3, HMGXB4, HMMR, HMOX1, HMOX2, HMX2, HMX3, HNF1A, HNF4A,
HNF4G, HNMT, HNRNPA0, HNRNPA1, HNRNPA2B1, HNRNPA3, HNRNPAB, HNRNPC, HNRNPD, HNRNPDL, HNRNPF, HNRNPH1, HNRNPH2, HNRNPH3, HNRNPK, HNRNPL, HNRNPLL, HNRNPM, HNRNPR, HNRNPU, HNRNPUL1, HNRNPUL2, HNRNPUL2-BSCL2, HOMER1, HOMER2,
HOMER3, HOMEZ, HOOK1, HOOK2, HOOK3, HOXA1, HOXA4, HOXA5, HOXA6, HOXB2, HOXB3, HOXB4, HOXB5, HOXB6, HOXC6, HOXC9, HOXD1, HOXD8, HP1BP3, HPCA, HPCAL1, HPCAL4, HPF1, HPN, HPRT1,
HPS1, HPS3, HPS4, HPS5, HPS6, HPX, HR, HRAS, HRC, HRK, HROB, HS1BP3, HS2ST1, HS3ST3A1, HS3ST3B1, HS3ST5, HS6ST1, HSBP1, HSBP1L1, HSCB, HSD11B1, HSD11B1L, HSD11B2, HSD17B1, HSD17B10,
HSD17B11, HSD17B12, HSD17B4, HSD17B6, HSD17B7, HSD17B8, HSDL1, HSDL2, HSF1, HSF2, HSF2BP, HSF4, HSH2D, HSP90AA1, HSP90AB1, HSP90B1, HSPA12A, HSPA13, HSPA14, HSPA1A, HSPA1B, HSPA1L, HSPA2, HSPA4, HSPA4L,
HSPA5, HSPA6, HSPA8, HSPA9, HSPB1, HSPB6, HSPB9, HSPBAP1, HSPBP1, HSPD1, HSPE1, HSPE1-MOB4, HSPH1, HTATIP2, HTATSF1, HTD2, HTR5A, HTR7, HTRA2, HTRA3, HTT, HUS1, HUWE1, HVCN1, HYAL1,
HYAL2, HYAL3, HYCC1, HYCC2, HYI, HYKK, HYLS1, HYOU1, HYPK, IAH1, IARS1, IARS2, IBA57, IBTK, ICA1, ICA1L, ICAM1, ICAM2, ICAM3, ICAM5, ICE1, ICE2, ICMT, ID1, ID2,
ID3, IDE, IDH1, IDH2, IDH3A, IDH3B, IDH3G, IDI1, IDNK, IDS, IDUA, IER2, IER3IP1, IER5, IER5L, IFFO1, IFFO2, IFI16, IFI27L1, IFI30, IFI6, IFIT5, IFITM10, IFNAR1, IFNAR2,
IFNGR1, IFNGR2, IFNLR1, IFRD1, IFRD2, IFT122, IFT140, IFT20, IFT22, IFT25, IFT38, IFT46, IFT52, IFT54, IFT56, IFT57, IFT70A, IFT70B, IFT74, IFT80, IFT88, IFTAP, IGBP1, IGDCC3, IGF1R,
IGF2, IGF2BP1, IGF2BP2, IGF2BP3, IGF2R, IGFBP1, IGFBP3, IGFBP4, IGFBP6, IGFL4, IGFLR1, IGHMBP2, IGKV3-20, IGSF11, IGSF23, IGSF3, IGSF8, IGSF9, IHH, IK, IKBKB, IKBKG, IKZF1, IKZF2, IKZF3,
IKZF4, IKZF5, IL10RA, IL10RB, IL11RA, IL12A, IL13RA1, IL15RA, IL16, IL17B, IL17D, IL17RA, IL17RB, IL17RC, IL17RD, IL18R1, IL1R1, IL1RAP, IL23A, IL23R, IL27RA, IL2RB, IL32, IL40, IL4I1,
IL4R, IL5, IL5RA, IL6, IL6R, IL6ST, IL7, ILF2, ILF3, ILK, ILKAP, ILRUN, IMMP1L, IMMP2L, IMMT, IMP3, IMP4, IMPA1, IMPA2, IMPACT, IMPDH1, IMPDH2, INAFM1, INAFM2, INAVA,
INCA1, INCENP, INF2, ING1, ING2, ING3, ING4, ING5, INHA, INHBE, INIP, INKA1, INKA2, INO80, INO80B, INO80B-WBP1, INO80C, INO80E, INPP1, INPP4A, INPP5A, INPP5B, INPP5D, INPP5E, INPP5F,
INPP5J, INPP5K, INPPL1, INSIG1, INSIG2, INSM2, INSR, INTS1, INTS10, INTS11, INTS12, INTS13, INTS14, INTS15, INTS2, INTS3, INTS4, INTS5, INTS6, INTS6L, INTS7, INTS8, INTS9, INTU, INVS,
IP6K1, IP6K2, IPMK, IPO11, IPO13, IPO4, IPO5, IPO7, IPO8, IPO9, IPPK, IQANK1, IQCB1, IQCC, IQCE, IQCH, IQCK, IQCN, IQGAP2, IQGAP3, IQSEC1, IQUB, IRAK1, IRAK1BP1, IRAK2,
IRAK4, IREB2, IRF1, IRF2, IRF2BP1, IRF2BP2, IRF2BPL, IRF3, IRF4, IRF5, IRF6, IRF7, IRF9, IRGQ, IRS1, IRS2, IRX3, ISCA1, ISCA2, ISCU, ISG15, ISG20, ISG20L2, ISL2, ISLR2,
ISM1, ISM2, ISOC1, ISOC2, IST1, ISY1, ISYNA1, ITCH, ITFG1, ITFG2, ITGA1, ITGA2, ITGA2B, ITGA5, ITGA6, ITGA7, ITGAE, ITGAL, ITGAV, ITGB1, ITGB1BP1, ITGB2, ITGB3BP, ITGB4, ITGB5,
ITGB7, ITGB8, ITIH1, ITIH3, ITIH5, ITK, ITM2A, ITM2B, ITM2C, ITPA, ITPK1, ITPKA, ITPKC, ITPR1, ITPR2, ITPR3, ITPRID2, ITPRIP, ITPRIPL1, ITPRIPL2, ITSN1, ITSN2, IVD, IVNS1ABP, IWS1,
IZUMO1, IZUMO4, JADE1, JADE2, JADE3, JAG1, JAGN1, JAK1, JAK2, JAK3, JAM3, JARID2, JCAD, JDP2, JKAMP, JMJD1C, JMJD4, JMJD6, JMJD7, JMJD8, JMY, JOSD1, JOSD2, JPT1, JPT2,
JRK, JRKL, JSRP1, JTB, JUN, JUNB, JUND, JUP, KALRN, KANK1, KANK2, KANK3, KANK4, KANSL1, KANSL1L, KANSL2, KANSL3, KANTR, KARS1, KASH5, KAT14, KAT2A, KAT2B, KAT5, KAT6A,
KAT6B, KAT7, KAT8, KATNA1, KATNAL1, KATNAL2, KATNB1, KATNBL1, KATNIP, KAZALD1, KAZN, KBTBD2, KBTBD3, KBTBD4, KBTBD6, KBTBD7, KBTBD8, KCMF1, KCNA2, KCNAB2, KCNAB3, KCNB1, KCNC3, KCNE3, KCNF1,
KCNG1, KCNG3, KCNH1, KCNH3, KCNH4, KCNH8, KCNIP2, KCNIP3, KCNJ10, KCNJ11, KCNJ14, KCNJ2, KCNJ8, KCNK1, KCNK12, KCNK5, KCNK7, KCNN4, KCNQ4, KCNQ5, KCNS2, KCNS3, KCNT2, KCTD10, KCTD11,
KCTD12, KCTD13, KCTD14, KCTD15, KCTD16, KCTD17, KCTD18, KCTD19, KCTD2, KCTD20, KCTD21, KCTD3, KCTD5, KCTD6, KCTD7, KCTD9, KDELR1, KDELR2, KDELR3, KDM1A, KDM1B, KDM2A, KDM2B, KDM3A, KDM3B,
KDM4A, KDM4B, KDM4C, KDM4D, KDM5A, KDM5B, KDM5C, KDM5D, KDM6A, KDM6B, KDM7A, KDM8, KDSR, KEAP1, KEL, KGD4, KHDC1, KHDC4, KHDRBS1, KHDRBS3, KHK, KHNYN, KHSRP, KIAA0040, KIAA0232,
KIAA0319, KIAA0319L, KIAA0513, KIAA0586, KIAA0753, KIAA0825, KIAA0930, KIAA1143, KIAA1191, KIAA1217, KIAA1328, KIAA1549, KIAA1586, KIAA1671, KIAA1958, KIAA2013, KICS2, KIDINS220, KIF11, KIF12, KIF13A, KIF13B, KIF14, KIF15, KIF16B,
KIF18A, KIF18B, KIF1B, KIF1C, KIF20A, KIF20B, KIF21A, KIF21B, KIF22, KIF23, KIF26B, KIF27, KIF2A, KIF2C, KIF3A, KIF3B, KIF3C, KIF4A, KIF5A, KIF5B, KIF7, KIF9, KIFAP3, KIFBP, KIFC1,
KIFC2, KIFC3, KIN, KISS1R, KITLG, KIZ, KLC1, KLC2, KLC4, KLF10, KLF11, KLF13, KLF15, KLF16, KLF2, KLF3, KLF4, KLF6, KLF7, KLHDC1, KLHDC10, KLHDC2, KLHDC3, KLHDC4, KLHDC7A,
KLHDC7B, KLHDC8B, KLHDC9, KLHL11, KLHL12, KLHL14, KLHL17, KLHL18, KLHL2, KLHL20, KLHL21, KLHL22, KLHL23, KLHL24, KLHL25, KLHL26, KLHL27, KLHL28, KLHL32, KLHL35, KLHL36, KLHL42, KLHL5, KLHL6, KLHL7,
KLHL8, KLHL9, KLK1, KLK2, KLK6, KLLN, KLRG1, KMO, KMT2A, KMT2B, KMT2C, KMT2D, KMT2E, KMT5A, KMT5B, KMT5C, KNL1, KNOP1, KNSTRN, KNTC1, KPNA1, KPNA2, KPNA3, KPNA4, KPNA5,
KPNA6, KPNB1, KPTN, KRABD2, KRABD3, KRABD4, KRABD5, KRAS, KRCC1, KREMEN2, KRI1, KRIT1, KRR1, KRT10, KRT10-AS1, KRT12, KRT15, KRT18, KRT19, KRT23, KRT8, KRT80, KRTCAP2, KRTCAP3, KSR1,
KSR2, KTN1, KXD1, KYAT1, KYAT3, L2HGDH, L3HYPDH, L3MBTL1, L3MBTL2, L3MBTL3, L3MBTL4, LACC1, LACTB, LACTB2, LAD1, LAIR1, LAMA2, LAMA5, LAMB1, LAMB2, LAMC1, LAMP1, LAMP2, LAMP3, LAMTOR1,
LAMTOR2, LAMTOR3, LAMTOR4, LAMTOR5, LANCL1, LANCL2, LAP3, LAPTM4A, LAPTM4B, LARGE1, LARGE2, LARP1, LARP1B, LARP4, LARP4B, LARP6, LARP7, LARS1, LARS2, LAS1L, LASP1, LAT, LAT2, LATS1, LATS2,
LAX1, LBH, LBHD1, LBHD2, LBR, LBX2, LCA5, LCA5L, LCAT, LCK, LCLAT1, LCMT1, LCN12, LCN15, LCN2, LCN6, LCOR, LCORL, LCP1, LDAF1, LDAH, LDB1, LDHA, LDHB, LDHD,
LDLR, LDLRAD1, LDLRAD4, LDLRAP1, LEF1, LEFTY1, LEKR1, LEMD1, LEMD2, LEMD3, LENG8, LEPR, LEPROT, LEPROTL1, LETM1, LETM2, LETMD1, LFNG, LGALS1, LGALS12, LGALS3, LGALS3BP, LGALS8, LGALSL, LGI4,
LGMN, LGR4, LGR5, LHB, LHFPL2, LHFPL6, LHPP, LHX2, LHX6, LIAS, LIAT1, LIFR, LIG1, LIG3, LIG4, LILRB1, LIMA1, LIMD1, LIMD2, LIME1, LIMK1, LIMK2, LIMS1, LIMS2, LIN28B,
LIN37, LIN52, LIN54, LIN7B, LIN7C, LIN9, LINC02693, LINGO1, LINS1, LIPA, LIPG, LIPT1, LIPT2, LITAF, LIX1L, LLGL1, LLGL2, LLPH, LMAN1, LMAN2, LMAN2L, LMBR1, LMBR1L, LMBRD1, LMBRD2,
LMCD1, LMF1, LMF2, LMLN, LMNA, LMNB1, LMNB2, LMNTD2, LMO2, LMO3, LMO4, LMO7, LMOD1, LMTK1, LMTK2, LMTK3, LMX1B, LNP1, LNPEP, LNPK, LNX2, LOC101059915, LOC102724159, LOC102724560, LOC102724594,
LOC441493, LOC730098, LONP1, LONP2, LONRF1, LONRF3, LOX, LOXL1, LOXL3, LOXL4, LPAR2, LPAR6, LPCAT1, LPCAT2, LPCAT3, LPCAT4, LPGAT1, LPIN1, LPIN2, LPIN3, LPP, LPXN, LRAT, LRATD1, LRATD2,
LRBA, LRCH3, LRCH4, LRFN2, LRFN3, LRFN4, LRFN5, LRG1, LRIF1, LRIG1, LRIG2, LRIG3, LRMDA, LRP1, LRP10, LRP11, LRP12, LRP2BP, LRP3, LRP4, LRP5L, LRP6, LRP8, LRPAP1, LRPPRC,
LRR1, LRRC1, LRRC14, LRRC2, LRRC20, LRRC23, LRRC24, LRRC27, LRRC28, LRRC3, LRRC32, LRRC34, LRRC36, LRRC37A3, LRRC37B, LRRC40, LRRC41, LRRC42, LRRC43, LRRC45, LRRC46, LRRC47, LRRC49, LRRC57, LRRC58,
LRRC59, LRRC61, LRRC63, LRRC7, LRRC73, LRRC74B, LRRC75B, LRRC8A, LRRC8B, LRRC8C, LRRC8D, LRRC8E, LRRC9, LRRCC1, LRRD1, LRRFIP1, LRRFIP2, LRRIQ3, LRRK1, LRRK2, LRSAM1, LRTOMT, LRWD1, LSG1, LSM1,
LSM10, LSM11, LSM12, LSM14A, LSM14B, LSM2, LSM3, LSM4, LSM5, LSM6, LSM7, LSM8, LSP1, LSR, LSS, LTA4H, LTAP1, LTB4R, LTBP1, LTBP2, LTBP3, LTBP4, LTBR, LTK, LTN1,
LTO1, LTV1, LUC7L, LUC7L2, LUC7L3, LURAP1, LUZP1, LY9, LYAR, LYL1, LYN, LYNX1, LYPD3, LYPD5, LYPLA1, LYPLA2, LYPLAL1, LYRM1, LYRM2, LYRM4, LYRM9, LYSET, LYSMD1, LYSMD3, LYSMD4,
LYST, LYZ, LZIC, LZTFL1, LZTR1, LZTS2, LZTS3, M6PR, MAB21L4, MACF1, MACIR, MACO1, MACROD1, MACROD2, MACROH2A1, MACROH2A2, MAD1L1, MAD2L1, MAD2L1BP, MAD2L2, MADCAM1, MADD, MAEA, MAEL, MAF,
MAF1, MAFA, MAFB, MAFF, MAFG, MAFK, MAG, MAGEA8, MAGEB1, MAGEB2, MAGEC1, MAGEC2, MAGED1, MAGED2, MAGEH1, MAGI1, MAGI2, MAGI3, MAGIX, MAGOH, MAGOHB, MAGT1, MAIP1, MAJIN, MAK,
MAK16, MAL2, MALSU1, MALT1, MAMDC4, MAML1, MAML2, MAML3, MAMSTR, MAN1A1, MAN1A2, MAN1B1, MAN2A1, MAN2A2, MAN2B1, MAN2B2, MAN2C1, MANBA, MANBAL, MANEAL, MANF, MANSC1, MAOA, MAOB, MAP1A,
MAP1B, MAP1LC3A, MAP1LC3B, MAP1LC3B2, MAP1S, MAP2, MAP2K1, MAP2K2, MAP2K3, MAP2K4, MAP2K5, MAP2K6, MAP2K7, MAP3K1, MAP3K10, MAP3K11, MAP3K12, MAP3K13, MAP3K14, MAP3K15, MAP3K2, MAP3K20, MAP3K3, MAP3K4, MAP3K6,
MAP3K7, MAP3K8, MAP3K9, MAP4, MAP4K1, MAP4K2, MAP4K3, MAP4K4, MAP4K5, MAP7D1, MAP7D2, MAP7D3, MAPDA, MAPK1, MAPK12, MAPK13, MAPK14, MAPK1IP1L, MAPK3, MAPK6, MAPK7, MAPK8, MAPK8IP2, MAPK8IP3, MAPK9,
MAPKAP1, MAPKAPK2, MAPKAPK3, MAPKAPK5, MAPKBP1, MAPRE2, MAPRE3, MAPT, MARCHF10, MARCHF2, MARCHF3, MARCHF5, MARCHF6, MARCHF7, MARCHF8, MARCHF9, MARCKS, MARF1, MARK2, MARK3, MARK4, MARS1, MARS2, MARVELD1, MARVELD2,
MARVELD3, MASP2, MAST1, MAST2, MAST3, MAST4, MASTL, MAT2A, MAT2B, MATCAP1, MATCAP2, MATK, MATN1, MATN3, MATR3, MAU2, MAVS, MAX, MAZ, MBD1, MBD2, MBD3, MBD3L1, MBD4, MBD5,
MBD6, MBIP, MBLAC2, MBNL1, MBNL3, MBOAT1, MBOAT2, MBOAT7, MBP, MBTD1, MBTPS1, MBTPS2, MCAM, MCAT, MCCC1, MCCC2, MCEE, MCF2L, MCF2L2, MCFD2, MCHR1, MCIDAS, MCL1, MCM10, MCM2,
MCM3AP, MCM4, MCM5, MCM6, MCM7, MCM8, MCM9, MCMBP, MCMDC2, MCOLN1, MCPH1, MCRIP1, MCRIP2, MCRS1, MCTP2, MCU, MCUB, MDC1, MDH1, MDH1B, MDH2, MDK, MDM2, MDM4, MDN1,
MDP1, ME1, ME2, MEA1, MEAF6, MEAK7, MECOM, MECP2, MECR, MED11, MED12, MED13, MED13L, MED14, MED15, MED16, MED17, MED18, MED19, MED20, MED21, MED22, MED23, MED24, MED25,
MED26, MED27, MED28, MED29, MED30, MED31, MED4, MED6, MED7, MED8, MED9, MEF2A, MEF2B, MEF2C, MEF2D, MEGF8, MEGF9, MEIG1, MEIOB, MEIS1, MEIS2, MEIS3, MELK, MELTF, MEMO1,
MEN1, MEPCE, MERTK, MESD, MESP1, MEST, MET, METAP1, METAP1D, METAP2, METRNL, METTL1, METTL13, METTL14, METTL15, METTL16, METTL17, METTL18, METTL21A, METTL22, METTL23, METTL25, METTL25B, METTL26, METTL27,
METTL2A, METTL2B, METTL3, METTL4, METTL5, METTL6, METTL8, METTL9, MEX3A, MEX3B, MEX3C, MEX3D, MFAP1, MFAP3, MFAP3L, MFF, MFGE8, MFHAS1, MFN1, MFN2, MFNG, MFSD1, MFSD11, MFSD12, MFSD6,
MFSD8, MGA, MGAT1, MGAT2, MGAT3, MGAT4A, MGAT4B, MGAT5, MGME1, MGMT, MGP, MGRN1, MGST1, MGST2, MGST3, MIA2, MIA3, MIB1, MIB2, MICAL1, MICAL2, MICAL3, MICALL1, MICALL2, MICB,
MICOS10, MICOS10-NBL1, MICOS13, MICU1, MICU2, MICU3, MID1IP1, MIDEAS, MIDN, MIEF1, MIEF2, MIEN1, MIER1, MIER2, MIER3, MIF, MIF4GD, MIGA1, MIGA2, MIIP, MIMS1, MIMS2, MINDY1, MINDY2, MINDY3,
MINK1, MINPP1, MIOS, MIOX, MIP, MIPEP, MIPOL1, MIR1915HG, MIR9-1HG, MIS12, MIS18A, MIS18BP1, MISFA, MISO1, MISP3, MITD1, MITF, MIX23, MIXL1, MKI67, MKKS, MKLN1, MKNK1, MKNK2, MKRN1,
MKRN2, MKRN3, MKS1, MLEC, MLF1, MLF2, MLH1, MLH3, MLLT1, MLLT10, MLLT3, MLLT6, MLNR, MLST8, MLX, MLXIP, MLXIPL, MLYCD, MMAB, MMACHC, MMADHC, MMD, MMGT1, MMP11, MMP14,
MMP15, MMP17, MMP19, MMP23B, MMP24OS, MMP25, MMS19, MMS22L, MMUT, MNAT1, MND1, MNMIP1, MNS1, MNT, MNX1, MOAP1, MOB1A, MOB1B, MOB3A, MOB3B, MOB3C, MOB4, MOCOS, MOCS1, MOCS2,
MOCS3, MOGAT1, MOGAT3, MOGS, MOK, MON1A, MON1B, MON2, MORC1, MORC2, MORC3, MORC4, MORF4L1, MORF4L2, MORN1, MORN2, MORN4, MORN5, MOSMO, MOSPD2, MOSPD3, MOV10, MPC1, MPC2, MPDU1,
MPDZ, MPG, MPHOSPH10, MPHOSPH6, MPHOSPH8, MPHOSPH9, MPI, MPIG6B, MPLKIP, MPND, MPP1, MPP2, MPP3, MPPE1, MPRIP, MPST, MPV17, MPV17L, MPV17L2, MPZ, MPZL1, MPZL3, MR1, MRAP2, MRAS,
MRC2, MRE11, MRFAP1, MRFAP1L1, MRGBP, MRI1, MRM1, MRM2, MRM3, MRNIP, MROH1, MROH6, MROH8, MRPL1, MRPL10, MRPL11, MRPL12, MRPL13, MRPL14, MRPL15, MRPL16, MRPL17, MRPL18, MRPL19, MRPL2,
MRPL20, MRPL21, MRPL22, MRPL24, MRPL27, MRPL3, MRPL30, MRPL32, MRPL33, MRPL34, MRPL36, MRPL37, MRPL38, MRPL39, MRPL4, MRPL40, MRPL43, MRPL44, MRPL45, MRPL46, MRPL47, MRPL48, MRPL49, MRPL50, MRPL51,
MRPL52, MRPL53, MRPL54, MRPL55, MRPL57, MRPL58, MRPL9, MRPS10, MRPS11, MRPS12, MRPS14, MRPS15, MRPS16, MRPS17, MRPS18A, MRPS18B, MRPS18C, MRPS2, MRPS21, MRPS22, MRPS23, MRPS24, MRPS25, MRPS26, MRPS27,
MRPS28, MRPS30, MRPS31, MRPS33, MRPS34, MRPS35, MRPS5, MRPS6, MRPS7, MRPS9, MRRF, MRS2, MRTFA, MRTFB, MRTO4, MS4A13, MSANTD2, MSANTD3, MSANTD4, MSC, MSH2, MSH3, MSH5, MSH6, MSI1,
MSI2, MSL1, MSL2, MSL3, MSLN, MSMO1, MSMP, MSN, MSRB1, MSRB3, MST1, MST1R, MSTO1, MSX1, MT1A, MT1E, MT1F, MT1G, MT1X, MT2A, MTA1, MTA2, MTA3, MTAP, MTARC1,
MTARC2, MTBP, MTCH1, MTCH2, MTCL1, MTCL2, MTCP1, MTDH, MTERF1, MTERF2, MTERF3, MTERF4, MTF1, MTF2, MTFMT, MTFP1, MTFR1, MTFR1L, MTFR2, MTG1, MTG2, MTHFD1, MTHFD1L, MTHFD2, MTHFD2L,
MTHFR, MTHFS, MTHFSD, MTIF2, MTIF3, MTLN, MTM1, MTMR1, MTMR10, MTMR12, MTMR14, MTMR2, MTMR3, MTMR4, MTMR9, MTNAP1, MTO1, MTOR, MTPAP, MTPN, MTR, MTRES1, MTREX, MTRF1, MTRF1L

Transcription factor: RBFOX2 (RNA binding fox-1 homolog 2)
